# SK-N-AS

Organism: Homo sapiens
Source: Harmonizome dataset Klijn et al., Nat. Biotechnol., 2015 Cell Line Gene Expression Profiles
Set type: cell line
Association: gene-cell line associations by differential expression of gene across cell lines
Measurement: gene expression by RNA-seq

High expression (758):
EMILIN1, MYH15, FBXO8, CNIH3, POPDC2, DACT3, ATXN7L3, SPRED3, GPS1, ASS1, SPRY1, CCDC137, RGS5, ANTXR2, ATOH8, SFSWAP, COLEC11, RGL1, FARS2, CLCN3, CPT1C, PLXNA2, ZNF513, GCN1, DOK4,
ADAMTS7, EXTL2, PRSS12, TOR1AIP2, MLLT1, UBE3B, FTSJ3, FAM222A, EML6, EIF2B1, ANK3, PCOLCE, THBS4, EXOC7, LZTS2, ANKRD50, TMEM237, CEP44, TWNK, ENDOV, DRD4, SLC26A11, B4GALT6, SNAI1, FSCN1,
ZACN, MRPL43, RPAP1, TNS1, MVK, COG8, PHOX2A, GOLGA3, RPSA, PCOLCE-AS1, RAB35, KCTD12, TRIM24, KIAA1549, CFAP97, INSRR, CHRNA3, ARL6IP4, RPTOR, SLC25A44, KCNAB1, SH3BP5L, DOCK11, SPRY2, IL11RA,
GATB, TNXB, FBXL19, ATP6V0A2, MAP3K7, IFT57, HECW2, PEX6, NT5C, PAM, DND1, RASA4B, RASA4, SMAD1, HEATR1, CEP170, UNC5B, DQX1, DHX8, PTPRN, MTR, PFDN2, CRLS1, RGS2, GAR1,
CDK2AP1, PPP1R3F, MRPS7, FLJ44635, CDC42EP4, PPP1R26, MYL6B, TMTC4, NPR1, SFXN3, NSG1, NAT9, EP400, SHC1, MTX3, MEIS2, SEC24D, ZNF696, ATAT1, RPS6KC1, HSPB6, TMEM184C, METTL13, TRIM46, ZNF284,
S100A3, GAA, EXOSC4, ISG20L2, METTL14, GEM, QSOX1, HTR2B, C19orf53, H3-3B, SAP30BP, MAP3K1, PRKCA, GATA2, ATP13A3, ZNF595, VGF, FAM241A, AFG2A, EDEM3, PRPH, URB2, SLC25A34, CORIN, NACAD,
SPEG, NME1-NME2, FBXL18, NBEA, SCG2, RBM19, ZNF853, PPP1R9B, SPRN, PGS1, SNAPC4, PSPN, NFATC4, SLC4A8, ASB6, GGN, SNORD74, DNMBP, LYPLA2, KCNIP4, TNIK, NME2, CCDC102B, SRSF2, MRPL53,
FAM89A, DCTD, MSX1, DNMBP-AS1, PSME3, NSUN6, GALNT1, DNAH10, MIR1182, CATSPERQ, PTPN11, CCAR2, SELENOH, SMAD5-AS1, GLI4, HGS, ZNF132, ZBED6, LOC100128105, BEGAIN, EBF4, DCHS1, POLR3D, INTS1, SOCS3,
MEIS1, RPL38, SMARCA5-AS1, P2RY11, NYAP1, WLS, ZNF623, JMJD6, TSHZ1, SNORA24, STK36, LOC646778, LRRC17, SMAD5, KCNH3, TEAD2, ZNF792, TBKBP1, ZNF26, DDA1, SNORD76, NCS1, SV2A, ISOC1, STXBP5,
PHC2, PDCD11, COL6A2, HPCAL1, UCN, PHETA1, SSR2, ZNF815P, CRYZ, COQ5, TET2, OST4, PACRGL, BABAM1, RPRD1A, ARHGAP31, ARL4D, NAA15, MTNAP1, NEDD8, PAQR6, ZNF467, ZCCHC24, FRMD4A, SSPOP,
MRPS21, MFAP4, NKIRAS2, KLHL13, PLRG1, ZNF234, FBXW8, SEC24B, DNAJB5, ACBD5, FOXK2, CCDC92, SMAD6, FRMD8, SEC14L1, DPY19L3, ALYREF, URB1, CDC42BPA, P2RX6, ZNF343, STX2, ZNF672, BTBD19, SNORA50C,
XPR1, POGLUT2, ZBTB12, SNIP1, AKAP6, SRSF9, MEX3A, DHX38, LSM6, SLC27A3, BDH2, GTF2H3, ZNF599, MRPL12, ZNF45, SNAP47, UBTF, RPL27, TBCK, NES, GAB3, PCNX2, NCKAP5L, SH3RF1, SMYD2,
DDX5, RHOT2, SEPTIN9, RNF25, EP400P1, LUC7L, SLC7A2, ETV1, INTS12, GPAM, CDK4, ANAPC11, SF3B4, TNRC6C, LIX1L, MMAB, AEBP1, HSD11B1L, DCAF7, HEXD, THBS3, ZNF462, AP1AR, SCRN1, TCF7L2,
ASAH2B, NEDD8-MDP1, PCDHGA11, GGA3, RHBDL1, ST3GAL1, SEPTIN7, SNF8, MEGF8, SPDL1, DIABLO, SH2B3, TRMT2A, KIF21A, SHQ1, TCF4, PPM1F, FEM1A, NFYA, NEK1, UBL5, ASIC3, PCDHB10, UBE2J2, NAF1,
ZNF7, ADGRA2, CBARP, PRCC, MARCHF3, VASN, ENTR1, SMUG1, THOC5, DNHD1, FUBP3, AREL1, SCAMP3, UGGT1, ZNF605, SNHG16, UNK, TYW3, TANC1, ARFIP1, PGAM2, MTG1, SMARCA5, UBAP2L, MAP3K12,
MRPS23, GPATCH4, GSTCD, CAMSAP2, FKBP10, PPID, MAFG, COPS6, PCDHGB7, VCAN, MLLT11, TMEM240, CSNK1D, SYNJ2BP, RFNG, AKT1S1, TMOD2, CCDC181, ITGA1, POLR3A, ABCE1, TAF1A, CCDC40, TSPAN5, SNORD47,
GPR135, PSMC5, LOC100131691, IL15, FTCD, RAPGEF4, ATP5MK, KCTD10, NDUFAF8, ZFP41, PRR3, KLHL20, NPB, COMMD5, TRMT13, ZNF664, TSSC4, EIF3I, PPAN-P2RY11, BEND3P3, ZBTB17, AGPAT1, VASH1, AAK1, ZNF668,
POLR1B, KPNB1, KCNJ14, NME1, RPL8, ADAMTS4, ZMIZ1, ZNF436-AS1, PHKA2-AS1, ARHGDIA, CACNA1G, ASTN2, PSMC3IP, CIRBP-AS1, CDK9, LINC01521, KCNH2, RNF34, SBNO1, TOMM20, MIR3605, PSD3, TMA16, METTL3, SNORD77,
TRMT112, MAPKAPK5, SPATS2, FBLIM1, THSD4, DDX42, LOC100130548, YAE1, GTF2E1, ARMC9, ZNF496, GPATCH2L, NOL6, ENG, INTU, LOC100289097, NAA25, PGAM5, CIAO2B, TMEM51, SPTBN1, DNALI1, SCARF2, PSMB4, ANKRD40,
ZNF112, AJM1, DEDD, GRIN3A, HMBOX1, RSRC2, STK40, FBXO24, ELOF1, FARSA, POLR2C, ZNF324B, NPLOC4, TBC1D16, EPN1, SURF6, OTUB2, SNORD18A, LOC100506354, MIR5047, TFB2M, MVB12A, APH1A, MFSD11, SEPHS1,
NTAN1, TIMMDC1, ZHX1-C8orf76, SGSH, SNX25, EXOSC3, CNTNAP1, ZBTB9, TP53BP2, STXBP5-AS1, ADAM19, CALHM2, FHOD1, MAP1B, LOC100128416, TOP3B, ZNF124, WDR45B, GUK1, MXD4, ERF, ADGRB2, ZNF268, COX6A1, BICD2,
CCDC71L, PUS1, ITGA2, LAMTOR2, NR2F1, CUL2, SUPT20H, HARS2, KCND1, UBA52, MRM2, GNAS, FREY1, UBE2F-SCLY, SPRY4, PARG, SPDYE1, LOC100507071, QDPR, PTENP1, RECQL5, MIR4800, TEN1-CDK3, DNAAF5, SLC5A3,
EFEMP2, CHERP, CHMP6, TEPSIN, ANTXR1, P3H4, ARL5B, SNORD80, AMT, NIP7, SDCCAG8, SH3BGRL3, TSPAN18, ARL10, MBD5, MATCAP1, FAM171A2, TMEM51-AS1, ZNF436, PRRT2, NOXO1, CDC37, FASTKD4, TOR1B, ACE,
TRIM65, ZC3H11A, LRRC8C, PCGF1, SNORD78, IRF2BP1, CANT1, WDR26, NPAS2, EFR3A, PTEN, TUBGCP2, DOCK1, PCDHGC4, IPO9, ATP11C, C3orf49, LHFPL2, MEN1, COL1A1, PFKFB3, GPT, RUVBL1, TPST1, KCTD2,
ZBTB37, SMAD9, SETD4, TEAD1, OGFOD2, SNORD75, KIAA1614, PCDHGA10, KMT5A, PCDHGC5, PWP2, TSC22D1-AS1, FAM131A, NUDCD3, PCDHGA5, PCDHGB6, PLEKHG2, DUS1L, ZNF497, SLC35G1, SPATA25, SNORD1C, TSC2, PCDHGA9, PCDHGA6,
PCDHGA8, PCDHGB3, CCDC85B, MXRA7, FNDC3A, SKIC2, CCDC102A, DNASE1L2, PCDHGA1, PCDHGA3, ZNF827, SMG8, MAD2L1, ZNF358, PCDHGA2, PRKAB1, PIPSL, JPH4, PCDHGA4, WSB2, SNORD79, APOL4, PIH1D1, SH2B1, PCDHGA7,
TMTC2, TBCD, GDF11, PCDHGA12, GPANK1, ANKS3, NDRG4, PCDHGB1, PDZD7, DAXX, PCDHGB2, B3GAT3, ZNF598, FERMT3, CBX1, RNF213, ETV3, TASOR2, RN7SL2, DPH6-DT, MORC4, SH3TC1, EDC3, ECE1, TMED10P1,
CHST5, UQCRH, ITM2C, TMUB2, SNORD104, PCDHGB4, EIF3IP1, C8orf76, SUPT4H1, LOC642852, ZNF221, KMT2D, UQCRQ, ZNF830, MUM1, ANP32A-IT1, SNRPD2, PCDHGC3, THBS2, ALX3, TMEM94, TMEM81, ATP13A1, PCDHB14, DDR2,
ETV4, MAP1A, C12orf43, GNL1, CORO2A, INO80C, PRPF4, COPS9, RCOR2, MCM3AP, CIAO1, KIF5A, CRACD, RRP12, SYNGAP1, ZNF517, AP2M1, LRRC14, AGAP2-AS1, IL11, DMWD, ZNF213, SPHK1, ZNF252P, ZNF225,
DDX55, DPY19L1, PDF, TNRC6A, CSKMT, TECPR2, SLC9A5, MCL1, GATC, DLG5-AS1, BMPR1A, CYB561, SOCS5, C4orf46, STXBP5L, SNORD44, FBXL13, KANSL1, CDK3, CDK5, COA1, KIF26B, RASL10B, BMERB1, POGK,
VANGL2, ZNF629, ROM1, SAMD14, ATP8B2, VCF1, NLRP9, BCORL1

Low expression (762):
CHCHD7, COX17, NHSL1, LOC100294145, C8orf44-SGK3, AGPAT2, ACSF3, RFX2, TMEM191A, AGPAT3, SGK3, EML2, RAB6A, STX7, NSRP1, SLC18B1, NLK, MCIDAS, IDUA, LOC642441, PIH1D2, SLC2A4, SLC26A1, TRAPPC2L, CDYL,
AKAP7, PEX3, PERP, LIPT2, PRICKLE3, XRRA1, USP22, NGLY1, DGAT2, NOTCH1, FOXD2-AS1, FOXD2, LOC730257, MPZL3, PGGHG, SLC3A2, NOTCH2, LOC100287896, MCM9, CCDC88C, LRRFIP2, MRE11, TFAP2A, MAP1LC3B, STT3B,
SHMT1, DIPK2A, ERAL1, OSR2, TRAK1, NRARP, HACL1, MPP7, PDCD6IP, ANKRD49, RNASEL, UQCRC1, SLC7A5, HBS1L, SGMS2, CAPN7, LRTOMT, SUZ12, USP43, FDX1, HOXB3, ARSG, SYDE2, BKGD, TNFSF9,
ZMYND15, TSPAN6, SOD2, UTRN, GP6, CABLES2, LOC100129216, MIEF2, YBX3, ZNF321P, APRG1, RALGPS2, HMGA1P4, STYK1, SLC1A1, SERAC1, UBE4B, PNRC2, RPS10P7, CBX7, PIEZO1, CDT1, FZD5, FIG4, ICOSLG,
SCARNA9, MLH3, POLD3, POC1A, HOXB7, RICTOR, INPP5K, PAAF1, CD55, FBXL22, HLA-F-AS1, RPSAP9, LOC100507462, NT5DC1, SASH1, SLC2A1-DT, ACAA1, RHOT1, TRAF3IP2, L3MBTL2, KCNQ4, NOS1AP, RAP2B, FANCD2, ST13,
CXCL16, NEK4, PFKFB2, ARCN1, SFMBT1, MTFR2, C1orf226, SLMAP, VAMP2, PDZK1, MAN1B1-DT, CEP57, GORASP2, HYLS1, CD2AP, EFCAB14, ARFGAP3, USP10, FCRLB, BRK1, LOC153684, NUDT14, EFCAB14-AS1, LOC401052, EPHB4,
PKD1L2, GNAL, ULBP1, RAET1K, FBXO4, TXNDC11, MBP, CGAS, DENND6A, NFATC1, PEX14, TSPYL1, PARVA, SPAG5, LOC100506314, CIDECP1, WTAP, MTHFD1L, RAB5A, C2orf15, ARHGEF16, TEFM, PIK3CB, SPATA13, TMEM107,
DSN1, SPAG5-AS1, ENO1-AS1, TAB2, LOC648987, CWF19L2, MICB, JOSD1, MICA, GLOD4, ZNF816-ZNF321P, RDH13, SPECC1, RASSF7, GINS2, NME6, PLOD2, FGD5-AS1, NDEL1, TINCR, OSBPL2, CLYBL, PHACTR2, MRPL18, SCAF8,
DRC12, TPD52L1, RDM1, AURKB, LOC100289580, MEGF6, LOC100506544, CEP43, NXN, SNRNP25, RSPH4A, PLD2, STON2, HINT3, DLAT, DNAJB13, SLFN5, CELSR1, UQCRBP1, TCF25, NMNAT1, RASSF1, DYNC1LI1, MYO18A, FMO4,
RWDD1, MGAT4A, MET, CPQ, ALG8, ZW10, PCF11, ATRIP, LOC401068, ZNF888, CHRNE, NUFIP2, SMARCA2, SLC1A4, RNF121, SACK1H, ABHD3, ARRDC3-AS1, PPIL4, OXSM, DHRS2, GRAMD2B, LOC284023, RSPH3, SREBF1,
ARL8B, GALNS, CTSZ, CHADL, GOSR1, SLC43A2, EED, FBXO31, DUSP22, ANAPC15, DHRS7B, TBC1D5, GMFG, C11orf71, CLSTN1, ENPP1, SKAP2, TALDO1, PTER, ZNF586, DOP1B, HLA-DMB, SF3B5, ZBTB44, NMRAL1,
BLTP2, RNF169, RPA1, SCAMP2, KDM4C, LOC440028, FLJ22184, RNF5P1, CENPM, SLC16A13, SNRK, C11orf65, SEPSECS-DT, NOTCH2NLA, METTL16, ACAP1, STT3A, TTC19, GABARAPL1, NUDT8, CEP104, TATDN2, PANK4, PLEKHA7, DAB2,
PDHB, TPD52, RHOA, DENND1C, DSG2, TFCP2L1, PRKAR2A-AS1, SHBG, P2RX5, GREP1, IQANK1, ARAP3, NBPF10, CDH4, GSDMA, ALKBH5, TPPP, GFPT1, GMDS-DT, GMDS, SLC12A7, PIGS, ZNF468, SIX4, PITPNA,
ADARB1, UVRAG, SDHD, RALGPS1, ZNF816, PLB1, AARS1, LSM3, STX8, TPRG1L, ACER3, IFNGR1, PADI2, RNF125, TMEM135, PHGDH, RNF167, GRHL3, COPS3, POLR3H, TGFA, MIR4722, DAZAP2, FANCD2OS, RAB17,
GINM1, ATPAF2, GRK6, NEK8, ZXDB, ATP5MG, PIK3CD, PLSCR1, PGD, NUP43, SLC2A1, SLC9A7, GOPC, SPAG1, OXSR1, SGO1, ICMT, HYCC1, CAPN12, PHF12, PPME1, FGFRL1, FCHSD2, GCNT2, EXPH5,
TNFRSF10D, PLPP6, RASAL1, CA13, DCPH1, RNF19B, SHPK, EMC3-AS1, PEX39, BCAM, DENND2C, ZNF516, SACM1L, OGA, IFT122, ARRB2, FLII, ANK1, FA2H, FLOT2, MED11, GMPPB, ULBP2, ANXA2R, HEBP2,
STPG4, PITPNM3, MUC20, RAF1, SMYD4, PMS2P4, ADCK2, RYR1, NXPH4, ZNF18, MTM1, KLF2, DGKQ, ZNF114, TMEM97, ARHGAP44, LIMD1-AS1, EGFL7, FOXRED2, ANXA7, SLC41A3, TTC23L, THUMPD3, ADM2, THOC3,
DNAH5, AIF1L, SPCS2P4, ABHD5, MIR210HG, MED23, PPP4R1L, BLOC1S3, NCKIPSD, NEDD4L, HLA-E, EI24, ALDH3A2, PLCH1, ARRDC2, JAG2, PHF7, SP6, FUCA1, PLEKHF2, CCDC174, TRIM36, CD164, SKP1P2, MINK1,
LINC02901, SEC13, GADD45B, PSMB6, APPL1, GLB1, SLC66A3, ZNF876P, DLX1, ZNF718, SAYSD1, ITPR3, ACO2, NDUFA6, XPC, MT1F, IFT20, MYO5C, VAMP8, BACE2, RAD9B, EDARADD, PLAG1, ARL1, TUFT1,
KREMEN2, PSD4, ITGAE, RNF181, NRIP1, EIF3D, CDC25C, UBE2D2, ALDH8A1, ACAT1, NPR3, DSP, MED9, CWC15, SESN1, CEBPA, SLC2A11, CTC1, SERINC1, ABHD4, GOT1, EMC3, RNF144B, NADK2, CHEK1,
BHLHE40, WRAP53, LIMD1, PACSIN2, MTHFD2, LINC00324, YBX2, TMEM242, ATP5F1EP2, BCL2L11, EPB41L2, NSUN5, PXDC1, WWP1, CNTROB, DNAH11, TBX10, ATP23, DRG2, PRKCD, NAA80, VPS29, CCDC186, TCAIM, EZR,
ACOT7, LRRC37BP1, LYSMD3, GOLGA4, PP2D1, FAM81A, NANS, CITED2, ZNF165, PIGL, TMEM11, NUP88, PPP2R1B, CAV2, ULBP3, MCAT, EIF3J-DT, NARS2, ZDHHC7, ACAD8, NCAPH2, RILP, LOC100506713, PMS2P1, LOC100653247,
TNFSF12-TNFSF13, AZI2, PELP1, PRPSAP2, RPUSD3, ZBTB21, GAD1, TNFRSF10A-DT, RBM7, DLX4, ADGRG4, PAFAH1B1, AK9, SQOR, HSD17B12, CDH26, C1orf174, SLC22A1, NACC2, LOC100506538, HDDC2, TMEM126B, ZNF613, SLC16A5, CHAC1,
USP28, MT-TS1, KLHDC4, SLC2A9, TNFSF13, LATS2, CEACAM19, NAGA, PKMYT1, CAPG, CHKB-DT, OSER1, PDGFA, LAMA2, MIR4728, SNORD118, OLMALINC, UBE4A, BSG, TRIM6, NIM1K, ALG9, NR6A1, CFAP70, UBXN4,
GK5, SULT1A2, FAM13A-AS1, ZNF28, NPAT, CUL5, C2CD3, APRT, SMPD2, LITAF, FBXO30, LOC100049716, TNFAIP3, GPR157, KCTD11, PLAC8, MIR497HG, BICDL3P, GRHL1, ARHGAP27, DOCK3, HIGD1A, ZNF702P, CTNNBIP1, PPCS,
SLC22A23, FAM13A, TSGA10, MRPL48, LOC286190, SIK3, DPH1, GLTPD2, BCL2L1, NUSAP1, TANGO2, KLHL36, ZNF600, TRMT2B, TVP23B, CEBPG, GRIN1, SLC17A5, PDXK, PCMT1, OXNAD1, RCAN3, PGM1, MAP3K5, EMSY,
C1GALT1C1, PICALM, LACTB2, CDCA7L, POLDIP2, FAM222B, THAP12, CAMTA2, NT5C2, MTMR12, NIPAL3, GDPD5, RBM3, CYP2S1, NORAD, NLRX1, OGFRP1, ZNF525, WSB1, DDX6, TSPAN1, IFI30, C1orf116, INKA2, MAP3K4,
ASB14, MEI1, PDXDC1, LOC100506746, FRK, MAN1B1, RPS6KA1, PSMB1, DENND4C, CNPPD1, DIAPH1, GID4, LOC100506985, SPCS2, DPP7, PARN, PIM3, OPLAH, MT-TN, OAS2, HLA-DOB, SORT1, ERBB2, CEP72, FYRD1,
CYBA, ALOX12B, TOP6BL, TOP1P1, RAB8A, ANKRD28, TCF20, TMEM123, ASPNAT, GIPR, UTP6, CENATAC, FBXO2, RBKS, AK3, PPP1R3E, DTX4, CIDEC, CSRP1, MAP1LC3B2, CPD, EXD3, TTF2, DAPK2, ANAPC16,
COMTD1, RNF114, ETFA, AMD1, GCNT1, BORCS6, TOLLIP-DT, AKNA, PSPH, PFKL, PPM1H, DNAJC21, RPL23A, LPIN3, TMEM126A, ENO4, MLH1, ICAM5, UPK2, RNF19A, NRGN, CCDC69, PDE4DIP, SPDYE3, PAQR4,
GTF2H5, MARVELD2, ZNF649, PARD6B, TMEM245, MT-TY, XRCC6, COL4A4, SNX10, DCP1A, SNORD4A, DMKN
